# glial cell projection

Organism: Xenopus tropicalis
Source: Gene Ontology annotations
Aspect: cellular component
Evidence codes: ISS sequence or structural similarity

A prolongation or process extending from a glial cell.

Genes annotated directly (1):
- fmr1 (fragile X messenger ribonucleoprotein 1): located in, ISS

Identifier: GO:0097386
Parent terms: is a plasma membrane bounded cell projection
